# olfactory system

Organism: Danio rerio
Source: ZFIN single-gene phenotypes, by affected structure or process
Aspect: zebrafish anatomy

Sensory system responsible for olfaction.  Olfaction involves the detection of chemical composition of an organism's ambient medium by chemoreceptors.

Genes whose perturbation gives this phenotype (2):
- lin9 (lin-9 DREAM MuvB core complex component): (apoptotic) AB/TU + MO2-lin9 ZDB-PUB-090318-10; (apoptotic) AB/TU + MO1-lin9 ZDB-PUB-090318-10
- lre: (quality) lre<cw1> (AB) ZDB-PUB-060503-2

Further genes annotated to more specific terms (141):
agbl5, agtpbp1, ak5, anos1a, appl1, appl2, armc9, atf5a, atp6ap1b, axin1, bbs1, cars2, catip, ccdc28b, cdc16, cdk10, cep290, cep83, cetn4, cfap298, chd7, chrna2a, cldn7b, cnga2a, crb2a,
crb2b, cxcl12a, cxcr4b, cyb5d1, dcc, dlx5a, dnaaf11, dnaaf19, dnaaf3, dnaaf4, dnaaf6, drc2, dync2h1, dync2i2, dync2li1, dynlt5, e2f5, emx3, ep300a, ext2, fbl, fbxo5, fgfr1a, fosab, foxg1a,
foxi1, foxj1b, foxp3a, fto, gabra2a, gata3, glis2b, gmnc, gnrh3, golgb1, homer2, hrh3, htt, ift122, ift172, ift20, ift38, ift46, ift52, ift54, ift70, ift74, il1rapl1b, iqce, jazf1b,
kif17, kif3a, kif3b, lrrk2, lrrn1, marcksl1b, mcrs1, med13b, mib1, mir34b, msi2b, mur, neu1, neurod4, neurog1, nkx3-2, npc1, npc2.1, nr4a2a, nr4a2b, nrp1a, nrp1b, oip5-as1, olfm2a, pacsin1b,
pacsin2, parlb, pax2a, pkd2, pla2g6, prnprs3, rab8a, rabep1, rer1, robo2, rpe, rsph9, rtn4b, ruvbl1, scn1bb, si:ch211-170a17.1, slc12a8, smarca4a, sox10, spint1a, spint2, st8sia6, tcf12, tdgf1, tekt3,
tfap2a, togaram1, tp73, trappc14, ttll3, ttll6, tubb4bb, unm_tc233b, unm_tc234e, unm_tl43f, unm_tm79c, unm_tq253g, unm_tw17a, vmn2r1, wdr11, zmynd10

Identifier: ZFA:0001149
Parent terms: is a sensory system
Child terms with annotated genes: peripheral olfactory organ (85); olfactory placode (34); cranial nerve I (8); olfactory bulb (32); olfactory receptor cell (19)
